Curated Gene Ontology annotations of one organism
Evidence codes: ISS sequence or structural similarity

sphingomyelin phosphodiesterase D activity (molecular function, GO:0050290)
- pld (Phospholipase D): enables, ISS

Organism: Arcanobacterium haemolyticum DSM 20595
